Organism: Homo sapiens
Source: Enrichr library lncHUB lncRNA Co-Expression
Set type: genes whose expression correlates most with the named gene across public RNA-seq samples
Resource: https://amp.pharm.mssm.edu/lnchub/

Genes (100):
RAB38, STK32A, PARVB, MAP3K11, ANXA5, PLXNC1, TFAP2A, SLC6A15, TRPV2, ST6GALNAC2, ABCD1, SLC6A17, TBC1D16, VPS18, MITF, HPS5, MMP17, ITPKB, OSTM1, SLC45A2, HEXA, ACCSL, NSG1, RENBP, AGPAT1,
SNX8, ABCB5, CHCHD6, FARP2, SDCBP, GPR137B, TMEM201, ST3GAL6, FBXO7, LZTS1, ETV5, CA14, HPS4, ALX1, CAPN3, CLCN7, PPT2, MYO10, VAT1, PKNOX2, MOK, C10orf90, OCA2, SGCD, GYPC,
ROPN1B, SLC24A5, SNCA, FMN1, TYR, GPR143, PPT2-EGFL8, RGS20, CYTH3, SOX10, PAX3, MYO5A, PMEL, EDNRB, TSPAN10, PLOD3, LRRN4CL, MFSD12, VPS33B, GYG2, CRTAP, TBC1D7, KCNAB2, ROPN1, WDR81,
PIGY, RANBP10, ZNF749, TEKTIP1, CDK2, ZNF106, MLANA, TRIB2, PIR, PRAME, FAM167B, SHC4, TRPM1, MYEF2, GLMP, IRF4, P2RX7, ST3GAL4, GAPDHS, CABLES1, CEP295NL, EXTL1, LURAP1, IGSF11, AP1S2

Gene set: ST3GAL6-AS1
